# male gonad development (GO:0008584)

Organism: Gallus gallus
Source: miEAA, GO Annotations indirect mature

microRNAs (1):
gga-miR-221-3p
